Organism: Homo sapiens
Source: miEAA, miRWalk GO mature

microRNAs (5):
hsa-miR-1-3p hsa-miR-16-5p hsa-miR-26b-5p hsa-miR-30a-5p hsa-miR-375-3p

microRNA set: GO0016286 small conductance calcium activated potassium channel activity
